# Phagocytic cup

Organism: Homo sapiens
Source: Enrichr library Jensen COMPARTMENTS
Set type: proteins located in a subcellular compartment
Resource: http://compartments.jensenlab.org/

Genes (18):
ABCA7, AIF1, BIN2, CDC42SE2, CORO1A, DNM2, IRGM, LCP1, MEGF10, MYO1G, PEAR1, PIP5K1C, RAC1, RACK1, SNX5, SYT11, TNF, TRIP10
